MP_ABNORMAL_EXTRAOCULAR_MUSCLE_MORPHOLOGY
Mus musculus, MSigDB 2026.2.Mm, Mammalian Phenotype Ontology

any structural anomaly of any of the striated muscles that are located within the orbit but are extrinsic and separate from the eyeball itself and control the movements of the eyeball and the superior eyelid; there are seven extraocular muscles: superior rectus, inferior rectus, medial rectus, lateral rectus, inferior oblique, superior oblique, and levator palpebrae superioris

Exact source: MP:0005247

Members (6):
- Kif21a (kinesin family member 21A)
- Myf5 (myogenic factor 5)
- Myf6 (myogenic factor 6)
- Otx2 (orthodenticle homeobox 2)
- Pitx2 (paired-like homeodomain transcription factor 2)
- Ryr1 (ryanodine receptor 1, skeletal muscle)
